Organism: Homo sapiens
Source: miEAA, miRPathDB Reactome mature

microRNAs (13):
hsa-miR-9-3p, hsa-miR-130a-3p, hsa-miR-454-3p, hsa-miR-488-3p, hsa-miR-6730-5p, hsa-miR-4295, hsa-miR-653-5p, hsa-miR-6716-5p, hsa-miR-3678-3p, hsa-miR-301b-3p, hsa-miR-301a-3p, hsa-miR-3666, hsa-miR-130b-3p

microRNA set: NOTCH2 Activation and Transmission of Signal to the Nucleus
